Gene list: Abnormality Of The Periventricular White Matter
Species: Homo sapiens
Database: Harmonizome dataset DisGeNET Gene-Disease Associations
Link: https://www.disgenet.org/browser/0/1/0/C2673431
Set type: disease
Association: gene-disease associations curated from genetic association studies
Measurement: genetic association by data aggregation from genome-wide association and other genetic association studies

Genes (45):
AP5Z1 TSEN54 PSAP OPA1 DEGS1 ISCA2 MED13L CSF1R TREX1 LYRM7 AP4M1 VPS11 SEPSECS RTTN DPM2 POMT2 SSR4 LARGE1 DDHD2 AP4B1 AP4E1 ALDH18A1 HIKESHI ATRIP IL10
SUMF1 FA2H WARS2 DNM1L RFWD3 ATP13A2 GMPPB BPTF POMT1 KCNQ2 LAMA1 CYP27A1 TBCK CDC42 AMPD2 SPG11 FKRP ERCC8 RAC1 AP4S1
